AP5B1 (Homo sapiens): relations recorded in curated interaction databases

AP5B1 interacts with AMZ1 (BioGRID) [PMID 33961781]; ANKFY1 (BioGRID) [PMID 33961781]; AP5M1 (IntAct/DIP/BioGRID) [PMID 22022230, 26186194, 28514442, 33961781]; AP5S1 (IntAct/DIP/BioGRID) [PMID 22022230, 33961781]; AR (BioGRID) [PMID 32814769]; ARHGAP25 (IntAct/BioGRID) [PMID 26186194, 28514442]; CALCOCO2 (BioGRID/HPRD) [PMID 16189514]; CAMK2B (IntAct/BioGRID) [PMID 25416956, 33961781]; CCNJL (IntAct/BioGRID) [PMID 26186194, 28514442, 33961781]; CDK20 (BioGRID) [PMID 33961781]; CFTR (IntAct) [PMID 35156780]; EMG1 (HPRD) [PMID 16189514]; ERCC4 (BioGRID) [PMID 33961781]; ESR2 (BioGRID) [PMID 29509190]; GAPDHS (BioGRID) [PMID 33961781]; GDF9 (IntAct/BioGRID) [PMID 28514442, 33961781]; HCST (BioGRID) [PMID 33961781]; INSYN2A (IntAct/BioGRID) [PMID 28514442]; KCNRG (BioGRID/HPRD) [PMID 16189514]; LINC02870 (BioGRID) [PMID 33961781]; MAP1LC3A (IntAct/BioGRID) [PMID 35044719]; NIF3L1 (IntAct/BioGRID) [PMID 25416956]; NUP210P1 (BioGRID) [PMID 33961781]; OXSR1 (BioGRID) [PMID 33961781]; PDLIM7 (BioGRID) [PMID 16189514].
AP5B1 interacts with PDXDC1 (BioGRID) [PMID 33961781]; PKD1L2 (BioGRID) [PMID 33961781]; PLEKHG7 (BioGRID) [PMID 33961781]; QKI (BioGRID) [PMID 33961781]; SKP2 (IntAct/BioGRID) [PMID 28514442, 33961781]; SPG11 (BioGRID) [PMID 33961781]; VCPIP1 (BioGRID) [PMID 33961781]; VIRMA (BioGRID) [PMID 29507755]; ZNF252P-AS1 (BioGRID) [PMID 33961781].
AP5B1 is in a complex with AP5M1 (IntAct/CORUM) [PMID 10611976, 14681455, 22022230, 23167973, 23825025]; AP5S1 (IntAct/CORUM) [PMID 10611976, 14681455, 22022230, 23167973, 23825025]; AP5Z1 (IntAct/CORUM) [PMID 10611976, 14681455, 22022230, 23167973, 23825025]; SPG11 (CORUM) [PMID 23825025]; ZFYVE26 (CORUM) [PMID 23825025].